PRR36 (Homo sapiens): relations recorded in curated interaction databases

PRR36 interacts with ARHGAP21 (IntAct/BioGRID) [PMID 32203420, 35271311]; ARHGAP23 (BioGRID) [PMID 32203420]; ARRDC1 (BioGRID) [PMID 35831314]; DCTN1 (BioGRID) [PMID 34079125]; DNAJB11 (IntAct/BioGRID) [PMID 30021884]; FBXW7 (IntAct/BioGRID) [PMID 28514442, 33961781, 36395886]; FZR1 (IntAct/BioGRID) [PMID 28514442, 33961781]; HNF4A (BIND) [PMID 14988562]; NPSR1 (IntAct/BioGRID) [PMID 28298427]; PELI2 (BioGRID) [PMID 34674267]; TRIM67 (BioGRID) [PMID 36215168].